Organism: Xenopus tropicalis
Source: Alliance of Genome Resources disease annotations
Evidence codes: IEA electronic annotation

Associated genes (1):
- pomgnt1 (protein O-linked mannose N-acetylglucosaminyltransferase 1 (beta 1,2-)): implicated via orthology, IEA based on POMGNT1 (Hsa)

Disease: muscular dystrophy-dystroglycanopathy type B3
A muscular dystrophy-dystroglycanopathy type B that has material basis in homozygous or compound heterozygous mutation in the POMGNT1 gene on chromosome 1p34.1.
Identifier: DOID:0112378
Synonyms: congenital muscular dystrophy-dystroglycanopathy with impaired intellectual development, type B3; congenital muscular dystrophy, POMGNT1-related; MDDGB3; MUSCULAR DYSTROPHY-DYSTROGLYCANOPATHY (CONGENITAL WITH INTELLECTUAL DISABILITY), TYPE B3; Muscular Dystrophy-Dystroglycanopathy (congenital with mental retardation), Type B, 3
Parent terms: is a autosomal recessive disease; is a muscular dystrophy-dystroglycanopathy type B; is a intellectual disability
